Organism: Homo sapiens
Source: DisGeNET, all sources
Class: Disease or Syndrome

Score 0.3 or more (2):
- RUNX2 (RUNX family transcription factor 2)
- IL17A (interleukin 17A)

Score 0.1 to 0.3 (4):
- CRP (C-reactive protein)
- HLA-B (major histocompatibility complex, class I, B)
- TNF (tumor necrosis factor)
- IL23A (interleukin 23 subunit alpha)

Score below 0.1, mostly text-mined (152):
ERAP1, HLA-DRB1, IL1B, ACAD8, HLA-A, IL1A, IL10, DKK1, IL23R, CD74, HLA-C, IFNG, IL2, IL6, IL7, MEFV, TNFRSF11B, PSMB9, IL37, ERAP2, BDNF, CD69, FCGR2A, GEM, HP,
KIR3DL1, KIR3DL2, S100A8, CCL2, TGFB1, TNFRSF1A, TNFRSF1B, MADCAM1, TNFSF11, CD163, IL17B, IL20, IL22, NOD2, RBM45, SFTPA2, MICA, LINC02605, ACR, ACVR1, ADA, AHSG, ABCD1, ALDOA, FAS,
B2M, RUNX3, FLVCR2, CD14, TNFSF8, CD68, CDA, MAPK14, CSF2, CTLA4, CYP17A1, SERPINB1, ENO1, ESR1, FCGR2B, FCGR3A, MTOR, HFE, TNC, IGF1, IGFBP3, IL7R, CXCL8, IL10RA, CXCL10,
IRF1, KLRB1, LPA, LRP5, SMAD1, MBL2, MCAM, CXCL9, MKI67, MMP9, NFKB1, NGF, NPPA, PRL, PTX3, S100A12, CCL20, CXCL12, SLC14A1, SLPI, SOAT1, STAT1, STAT3, ABCC8, TAC1,
TG, TLR2, TNFAIP3, TPMT, TPO, VDR, VEGFA, ZAP70, IL1R2, CDR3, GPR65, MBTPS1, TNFRSF11A, CCN4, SOCS3, FCGR2C, MSC, PDLIM7, GDF15, PIEZO1, TNFSF15, CPQ, IL24, WDHD1, PADI2,
KLRK1, PADI4, SETD2, TBX21, MBL3P, IBD5, SOST, TLR9, CDKAL1, BANK1, NLRP2, IL26, MYDGF, MRAP, ZC3HAV1, MIB1, IL25, RIOX1, MPIG6B, KREMEN1, ABCC11, IL33, IL17F, TIRAP, ANTXR2,
KLRC4-KLRK1, LOC112694756

Disease: Spondylarthritis
UMLS: C0949690
